# Usher syndrome type 2D

Organism: Homo sapiens
Source: Rat Genome Database disease ontology annotations
Evidence codes: IAGP association of genotype and phenotype; ISS sequence or structural similarity

An Usher syndrome type 2 that has material basis in by homozygous or compound heterozygous mutation in the WHRN gene on chromosome 9q32.

Genes annotated directly (2):
- USH2A (usherin): IAGP from ClinVar; IAGP from ClinVar PMID:10729113; IAGP from ClinVar PMID:24033266; 1 more
- WHRN (whirlin): IAGP from ClinVar; IAGP from OMIM; IAGP from ClinVar PMID:12833159; 10 more

Identifier: DOID:0110840
Synonyms: USH2D; Usher syndrome, type IID; WHRN-RELATED DISORDERS
Parent terms: is a Usher syndrome type 2
